Organism: Mus musculus
Source: MSigDB 2026.2.Mm, Mammalian Phenotype Ontology

Members (150):
- Acvrl1 (activin A receptor, type II-like 1)
- Adgra2 (adhesion G protein-coupled receptor A2)
- Amt (aminomethyltransferase)
- Ankrd44 (ankyrin repeat domain 44)
- Apaf1 (apoptotic peptidase activating factor 1)
- Arhgef2 (Rho/Rac guanine nucleotide exchange factor 2)
- Aspa (aspartoacylase)
- Aspm (abnormal spindle microtubule assembly)
- Atp13a1 (ATPase type 13A1)
- Atr (ataxia telangiectasia and Rad3 related)
- Barx1 (BarH-like homeobox 1)
- Bcor (BCL6 interacting corepressor)
- Bnc2 (basonuclin zinc finger protein 2)
- Brwd3 (bromodomain and WD repeat domain containing 3)
- Cask (calcium/calmodulin dependent serine protein kinase)
- Ccdc65
- Cdh11 (cadherin 11)
- Cdk5rap2 (CDK5 regulatory subunit associated protein 2)
- Cep135 (centrosomal protein 135)
- Cep55 (centrosomal protein 55)
- Cep63 (centrosomal protein 63)
- Chd8 (chromodomain helicase DNA binding protein 8)
- Chmp1a (charged multivesicular body protein 1A)
- Chrd (chordin)
- Clp1 (CLP1, cleavage and polyadenylation factor I subunit)
- Cnnm2 (cyclin M2)
- Col2a1 (collagen, type II, alpha 1)
- Creb3l2 (cAMP responsive element binding protein 3-like 2)
- Csk (c-src tyrosine kinase)
- Ctnnb1 (catenin beta 1)
- Cyb561 (cytochrome b-561)
- Dctn5 (dynactin 5)
- Dkk1 (dickkopf WNT signaling pathway inhibitor 1)
- Dnaaf3 (dynein, axonemal assembly factor 3)
- Dnaaf5 (dynein, axonemal assembly factor 5)
- Dnmt3b (DNA methyltransferase 3B)
- Donson (downstream neighbor of SON)
- Dyrk1a (dual-specificity tyrosine phosphorylation regulated kinase 1a)
- Elp2 (elongator acetyltransferase complex subunit 2)
- Eng (endoglin)
- Evc2 (EvC ciliary complex subunit 2)
- Eya1 (EYA transcriptional coactivator and phosphatase 1)
- Fgfr3 (fibroblast growth factor receptor 3)
- Foxh1 (forkhead box H1)
- Foxn3 (forkhead box N3)
- Frs2 (fibroblast growth factor receptor substrate 2)
- Gja1 (gap junction protein, alpha 1)
- Gli2 (GLI-Kruppel family member GLI2)
- Hes1 (hes family bHLH transcription factor 1)
- Hesx1 (homeobox gene expressed in ES cells)
- Hhat (hedgehog acyltransferase)
- Hsd17b2 (hydroxysteroid (17-beta) dehydrogenase 2)
- Huwe1 (HECT, UBA and WWE domain containing 1)
- Hydin (HYDIN, axonemal central pair apparatus protein)
- Itch (itchy, E3 ubiquitin protein ligase)
- Itgav (integrin alpha V)
- Kcnq2 (potassium voltage-gated channel, subfamily Q, member 2)
- Kdf1 (keratinocyte differentiation factor 1)
- Kif14 (kinesin family member 14)
- Kif20b (kinesin family member 20B)
- Klf2 (Kruppel-like transcription factor 2 (lung))
- Kptn (kaptin)
- Lama5 (laminin, alpha 5)
- Lias (lipoic acid synthetase)
- Lmnb1 (lamin B1)
- Magee2 (MAGE family member E2)
- Map3k3 (mitogen-activated protein kinase kinase kinase 3)
- Map3k7 (mitogen-activated protein kinase kinase kinase 7)
- Marcks (myristoylated alanine rich protein kinase C substrate)
- Mcph1 (microcephaly, primary autosomal recessive 1)
- Med1 (mediator complex subunit 1)
- Mesp1 (mesoderm posterior 1)
- Mettl23 (methyltransferase like 23)
- Mthfd1l (methylenetetrahydrofolate dehydrogenase (NADP+ dependent) 1-like)
- Mvp (major vault protein)
- Ncaph2 (non-SMC condensin II complex, subunit H2)
- Nell1 (NEL-like 1)
- Nf1 (neurofibromin 1)
- Nfix (nuclear factor I/X)
- Niban1 (niban apoptosis regulator 1)
- Nipbl (NIPBL cohesin loading factor)
- Npr2 (natriuretic peptide receptor 2)
- Nxn (nucleoredoxin)
- Ogt (O-linked N-acetylglucosamine (GlcNAc) transferase (UDP-N-acetylglucosamine:polypeptide-N-acetylglucosaminyl transferase))
- Otulin (OTU deubiquitinase with linear linkage specificity)
- Otx2 (orthodenticle homeobox 2)
- Pah (phenylalanine hydroxylase)
- Pcnt (pericentrin (kendrin))
- Pds5b (PDS5 cohesin associated factor B)
- Pex2 (peroxisomal biogenesis factor 2)
- Pgap1 (post-GPI attachment to proteins 1)
- Pgap3 (post-GPI attachment to proteins 3)
- Phgdh (3-phosphoglycerate dehydrogenase)
- Pnkp (polynucleotide kinase 3'- phosphatase)
- Ppil1 (peptidylprolyl isomerase (cyclophilin)-like 1)
- Pqbp1 (polyglutamine binding protein 1)
- Prickle1 (prickle planar cell polarity protein 1)
- Prrx1 (paired related homeobox 1)
- Pten (phosphatase and tensin homolog)
- Ptprj (protein tyrosine phosphatase receptor type J)
- Ranbp1 (RAN binding protein 1)
- Rps6ka6 (ribosomal protein S6 kinase A6)
- Rsph9 (radial spoke head 9 homolog (Chlamydomonas))
- Ryk (receptor-like tyrosine kinase)
- Satb2 (special AT-rich sequence binding protein 2)
- Sfn (stratifin)
- Shh (sonic hedgehog signaling molecule)
- Slc1a4 (solute carrier family 1 (glutamate/neutral amino acid transporter), member 4)
- Slc25a1 (solute carrier family 25 (mitochondrial carrier, citrate transporter), member 1)
- Slc25a19 (solute carrier family 25 (mitochondrial thiamine pyrophosphate carrier), member 19)
- Slc38a4 (solute carrier family 38, member 4)
- Slc6a4 (solute carrier family 6 (neurotransmitter transporter, serotonin), member 4)
- Slmap (sarcolemma associated protein)
- Smad2 (SMAD family member 2)
- Smarca1 (SNF2 related chromatin remodeling ATPase 1)
- Smarca4 (SWI/SNF related, matrix associated, actin dependent regulator of chromatin, subfamily a, member 4)
- Smoc1 (SPARC related modular calcium binding 1)
- Socs7 (suppressor of cytokine signaling 7)
- Son (Son DNA binding protein)
- Spag6l (sperm associated antigen 6-like)
- Spred1 (sprouty protein with EVH-1 domain 1, related sequence)
- Sptan1 (spectrin alpha, non-erythrocytic 1)
- Ssbp3 (single-stranded DNA binding protein 3)
- Sufu (SUFU negative regulator of hedgehog signaling)
- Svbp (small vasohibin binding protein)
- Taok1 (TAO kinase 1)
- Tcf4 (transcription factor 4)
- Tcof1 (treacle ribosome biogenesis factor 1)
- Tgif1 (TGFB-induced factor homeobox 1)
- Tmco1 (transmembrane and coiled-coil domains 1)
- Tmem107 (transmembrane protein 107)
- Tmem161b (transmembrane protein 161B)
- Tmem209 (transmembrane protein 209)
- Tmem67 (transmembrane protein 67)
- Trappc9 (trafficking protein particle complex 9)
- Trim71 (tripartite motif-containing 71)
- Ttc21b (tetratricopeptide repeat domain 21B)
- Ttn (titin)
- Tubg1 (tubulin, gamma 1)
- Tubgcp4 (tubulin, gamma complex component 4)
- Ubn2 (ubinuclein 2)
- Vcp (valosin containing protein)
- Wdr11 (WD repeat domain 11)
- Wdr62 (WD repeat domain 62)
- Xpnpep1 (X-prolyl aminopeptidase (aminopeptidase P) 1, soluble)
- Xrcc5 (X-ray repair complementing 5)
- Zfp414 (zinc finger protein 414)
- Zfp503 (zinc finger protein 503)
- Zic2 (zinc finger protein of the cerebellum 2)
- Zic5 (zinc finger protein of the cerebellum 5)

Gene list: MP_ABNORMAL_HEAD_SIZE
anomaly in the average size of the portion of the body containing the brain and organs of sight, hearing, taste, and smell
Exact source: MP:0011496
